AMP salvage
Schizosaccharomyces pombe, Gene Ontology annotations

The chemical reactions and pathways resulting in the formation of adenosine monophosphate (AMP) from derivatives of it (either adenine, ADP or adenosine 3',5'-bisphosphate) without de novo synthesis.

Identifier: GO:0044209
Synonyms: adenosine monophosphate salvage; AMP biosynthetic process via salvage pathway
Parent terms: is a AMP biosynthetic process; is a purine ribonucleotide salvage
Aspect: biological process
Evidence codes: IBA biological aspect of ancestor; IDA direct assay; IEA electronic annotation

Genes annotated directly (2):
- ado1 (adenosine kinase): involved in, IEA
- apt1 (adenine phosphoribosyltransferase): involved in, IDA PMID:20306; IBA; IEA
